incus pre-cartilage condensation
Mus musculus, Alliance of Genome Resources curated wild-type expression

Identifier: EMAPA:17825
Parent terms: is a ossicle pre-cartilage condensation
Aspect: anatomical structure

Genes expressed here (5):
- Col2a1 (collagen, type II, alpha 1): (TS21, RNA in situ) PMID:15031101
- Ngf (nerve growth factor): (TS21, immunohistochemistry) PMID:8907554
- Dlx2 (distal-less homeobox 2): (TS21, RNA in situ) PMID:7893603
- Cytl1 (cytokine-like 1): (TS21, RNA in situ) PMID:15031101
- Sox9 (SRY (sex determining region Y)-box 9): (TS21, RNA in situ) PMID:18096605; (TS21, RNA in situ) PMID:32319178
